Gene list: BL1859 (TRIP6)
Species: Homo sapiens
Database: Harmonizome dataset NURSA Protein Complexes
Set type: protein complex
Association: protein-protein complex associations by identification of protein in complex recovered using IP-MS
Measurement: protein complex by immuno-precipitation followed by mass spectrometry

Genes (81):
- NDRG1 (N-myc downstream regulated 1)
- TUBA1C (tubulin alpha 1c)
- ACTG2 (actin gamma 2, smooth muscle)
- ABCC5 (ATP binding cassette subfamily C member 5)
- TUBB4B (tubulin beta 4B class IVb)
- DSG1 (desmoglein 1)
- HSP90AA1 (heat shock protein 90 alpha family class A member 1)
- CDRT4 (CMT1A duplicated region transcript 4)
- DDX3X (DEAD-box helicase 3 X-linked)
- TUBA3E (tubulin alpha 3e)
- ENO1 (enolase 1)
- UBE2K (ubiquitin conjugating enzyme E2 K)
- GBE1 (1,4-alpha-glucan branching enzyme 1)
- CCT2 (chaperonin containing TCP1 subunit 2)
- MAN2A2 (mannosidase alpha class 2A member 2)
- RARS1 (arginyl-tRNA synthetase 1)
- TUBB (tubulin beta class I)
- RIN1 (Ras and Rab interactor 1)
- GTF3C2 (general transcription factor IIIC subunit 2)
- IGFBP3 (insulin like growth factor binding protein 3)
- BANK1 (B cell scaffold protein with ankyrin repeats 1)
- HSPA5 (heat shock protein family A (Hsp70) member 5)
- HSP90AB1 (heat shock protein 90 alpha family class B member 1)
- IPO5 (importin 5)
- VIM (vimentin)
- SLC46A3 (solute carrier family 46 member 3)
- LYZ (lysozyme)
- ANXA11 (annexin A11)
- FHL3 (four and a half LIM domains 3)
- EEF1A1 (eukaryotic translation elongation factor 1 alpha 1)
- SHMT1 (serine hydroxymethyltransferase 1)
- HSPB1 (heat shock protein family B (small) member 1)
- CCT4 (chaperonin containing TCP1 subunit 4)
- AHNAK (AHNAK nucleoprotein)
- ZFX (zinc finger protein X-linked)
- HSPA6 (heat shock protein family A (Hsp70) member 6)
- TUBAL3 (tubulin alpha like 3)
- CCT8 (chaperonin containing TCP1 subunit 8)
- EEF1A2 (eukaryotic translation elongation factor 1 alpha 2)
- LMNA (lamin A/C)
- KARS1 (lysyl-tRNA synthetase 1)
- TUBB2A (tubulin beta 2A class IIa)
- HSPA8 (heat shock protein family A (Hsp70) member 8)
- HSPA1L (heat shock protein family A (Hsp70) member 1 like)
- PCBP2 (poly(rC) binding protein 2)
- KPNB1 (karyopherin subunit beta 1)
- CARD14 (caspase recruitment domain family member 14)
- UBE2E1 (ubiquitin conjugating enzyme E2 E1)
- LDHA (lactate dehydrogenase A)
- POLD2 (DNA polymerase delta 2, accessory subunit)
- XRCC5 (X-ray repair cross complementing 5)
- CNOT1 (CCR4-NOT transcription complex subunit 1)
- GPI (glucose-6-phosphate isomerase)
- PDXDC1 (pyridoxal dependent decarboxylase domain containing 1)
- MAEA (macrophage erythroblast attacher, E3 ubiquitin ligase)
- HSPA1B (heat shock protein family A (Hsp70) member 1B)
- UBA52 (ubiquitin A-52 residue ribosomal protein fusion product 1)
- TUBB7P (tubulin beta 7 pseudogene)
- TUBB6 (tubulin beta 6 class V)
- PARP15 (poly(ADP-ribose) polymerase family member 15)
- PLIN3 (perilipin 3)
- DCD (dermcidin)
- HNRNPU (heterogeneous nuclear ribonucleoprotein U)
- JUP (junction plakoglobin)
- PCMT1 (protein-L-isoaspartate (D-aspartate) O-methyltransferase)
- SEPTIN9 (septin 9)
- FEN1 (flap structure-specific endonuclease 1)
- CNOT2 (CCR4-NOT transcription complex subunit 2)
- DDX17 (DEAD-box helicase 17)
- KIF11 (kinesin family member 11)
- BTBD7 (BTB domain containing 7)
- NFIA (nuclear factor I A)
- PSMD14 (proteasome 26S subunit, non-ATPase 14)
- CDKN2AIP (CDKN2A interacting protein)
- SHB (SH2 domain containing adaptor protein B)
- HSPA2 (heat shock protein family A (Hsp70) member 2)
- PLOD3 (procollagen-lysine,2-oxoglutarate 5-dioxygenase 3)
- CCT3 (chaperonin containing TCP1 subunit 3)
- NUCLEOLIN (nucleolin multifunctional protein)
- CCT7 (chaperonin containing TCP1 subunit 7)
- EPRS1 (glutamyl-prolyl-tRNA synthetase 1)
